# Guanosine diphosphate (HMDB01201)

Organism: Homo sapiens
Source: Enrichr library HMDB Metabolites
Set type: enzymes and proteins linked to a metabolite
Resource: http://www.hmdb.ca/downloads

Genes (63):
- SUCLA2 (succinate-CoA ligase ADP-forming subunit beta)
- ADSS1 (adenylosuccinate synthase 1)
- GFUS (GDP-L-fucose synthase)
- NME2 (NME/NM23 nucleoside diphosphate kinase 2)
- FUT2 (fucosyltransferase 2 (H blood group))
- EEF1A2 (eukaryotic translation elongation factor 1 alpha 2)
- ARHGDIG (Rho GDP dissociation inhibitor gamma)
- POFUT1 (protein O-fucosyltransferase 1)
- UCKL1 (uridine-cytidine kinase 1 like 1)
- GDI1 (GDP dissociation inhibitor 1)
- FUT1 (fucosyltransferase 1 (H blood group))
- DPM1 (dolichyl-phosphate mannosyltransferase subunit 1, catalytic)
- EFL1 (elongation factor like GTPase 1)
- PNPT1 (polyribonucleotide nucleotidyltransferase 1)
- SUCLG1 (succinate-CoA ligase GDP/ADP-forming subunit alpha)
- PKM (pyruvate kinase M1/2)
- GFM1 (G elongation factor mitochondrial 1)
- DNM2 (dynamin 2)
- ENTPD4 (ectonucleoside triphosphate diphosphohydrolase 4)
- ALG1 (ALG1 chitobiosyldiphosphodolichol beta-mannosyltransferase)
- POFUT2 (protein O-fucosyltransferase 2)
- UCK1 (uridine-cytidine kinase 1)
- PFKL (phosphofructokinase, liver type)
- ARHGDIB (Rho GDP dissociation inhibitor beta)
- FUT8 (fucosyltransferase 8)
- GMPPA (GDP-mannose pyrophosphorylase A)
- PFKP (phosphofructokinase, platelet)
- MADD (MAP kinase activating death domain)
- NME4 (NME/NM23 nucleoside diphosphate kinase 4)
- ALG2 (ALG2 alpha-1,3/1,6-mannosyltransferase)
- EEF1A1 (eukaryotic translation elongation factor 1 alpha 1)
- NME6 (NME/NM23 nucleoside diphosphate kinase 6)
- SUCLG2 (succinate-CoA ligase GDP-forming subunit beta)
- NME7 (NME/NM23 family member 7)
- FPGT (fucose-1-phosphate guanylyltransferase)
- TUFM (Tu translation elongation factor, mitochondrial)
- ADSS2 (adenylosuccinate synthase 2)
- FUT6 (fucosyltransferase 6)
- UCK2 (uridine-cytidine kinase 2)
- FUT3 (fucosyltransferase 3 (Lewis blood group))
- ENTPD1 (ectonucleoside triphosphate diphosphohydrolase 1)
- DNM1 (dynamin 1)
- RRM1 (ribonucleotide reductase catalytic subunit M1)
- RRM2B (ribonucleotide reductase regulatory TP53 inducible subunit M2B)
- NME1 (NME/NM23 nucleoside diphosphate kinase 1)
- DKFZP761J1915
- PFKM (phosphofructokinase, muscle)
- GUK1 (guanylate kinase 1)
- GFM2 (GTP dependent ribosome recycling factor mitochondrial GFM2)
- RRM2 (ribonucleotide reductase regulatory subunit M2)
- ENTPD8 (ectonucleoside triphosphate diphosphohydrolase 8)
- ENTPD3 (ectonucleoside triphosphate diphosphohydrolase 3)
- PCK1 (phosphoenolpyruvate carboxykinase 1)
- ARHGDIA (Rho GDP dissociation inhibitor alpha)
- GMPPB (GDP-mannose pyrophosphorylase B)
- FUT9 (fucosyltransferase 9)
- CANT1 (calcium activated nucleotidase 1)
- FUT5 (fucosyltransferase 5)
- ENTPD5 (ectonucleoside triphosphate diphosphohydrolase 5)
- PKLR (pyruvate kinase L/R)
- EEF2 (eukaryotic translation elongation factor 2)
- GDI2 (GDP dissociation inhibitor 2)
- GMDS (GDP-mannose 4,6-dehydratase)
